GO term: sialyltransferase activity
Species: Canis lupus familiaris
Database: Gene Ontology annotations
Description: Catalysis of the transfer of sialic acid to an acceptor molecule, typically the terminal portions of the sialylated glycolipids (gangliosides) or to the N- or O-linked sugar chains of glycoproteins.
Identifier: GO:0008373
Parent terms: is a glycosyltransferase activity
Child terms with annotated genes: alpha-N-acetylgalactosaminide alpha-2,6-sialyltransferase activity (6); alpha-N-acetylneuraminate alpha-2,8-sialyltransferase activity (6); beta-galactoside alpha-2,6-sialyltransferase activity (2); beta-galactoside (CMP) alpha-2,3-sialyltransferase activity (5); N-acetyllactosaminide alpha-2,3-sialyltransferase activity (3); beta-D-galactosyl-(1->3)-N-acetyl-beta-D-galactosaminide alpha-2,3- sialyltransferase activity (4); alpha-N-acetylneuraminyl-2,3-beta-galactosyl-1,3-N-acetyl-galactosaminide 6-alpha-sialyltransferase activity (2); lactosylceramide alpha-2,3-sialyltransferase activity (1)
Aspect: molecular function
Evidence codes: IBA biological aspect of ancestor; IEA electronic annotation

Genes annotated directly (1):
- ST3GAL6 (ST3 beta-galactoside alpha-2,3-sialyltransferase 6): enables, IEA; IBA

Genes annotated directly: enables, IEA (21):
- ST6GALNAC2 (ST6 N-acetylgalactosaminide alpha-2,6-sialyltransferase 2)
- ST6GALNAC3 (ST6 N-acetylgalactosaminide alpha-2,6-sialyltransferase 3)
- ST8SIA4 (ST8 alpha-N-acetyl-neuraminide alpha-2,8-sialyltransferase 4)
- C24H20orf173 (chromosome 24 C20orf173 homolog)
- ST6GALNAC6 (ST6 N-acetylgalactosaminide alpha-2,6-sialyltransferase 6)
- ST8SIA2 (ST8 alpha-N-acetyl-neuraminide alpha-2,8-sialyltransferase 2)
- ST8SIA3 (ST8 alpha-N-acetyl-neuraminide alpha-2,8-sialyltransferase 3)
- ST3GAL2 (ST3 beta-galactoside alpha-2,3-sialyltransferase 2)
- ST3GAL5 (ST3 beta-galactoside alpha-2,3-sialyltransferase 5)
- ST8SIA1 (ST8 alpha-N-acetyl-neuraminide alpha-2,8-sialyltransferase 1)
- ST3GAL3 (ST3 beta-galactoside alpha-2,3-sialyltransferase 3)
- ST6GALNAC5 (ST6 N-acetylgalactosaminide alpha-2,6-sialyltransferase 5)
- ST6GAL2 (ST6 beta-galactoside alpha-2,6-sialyltransferase 2)
- ST6GALNAC4 (ST6 N-acetylgalactosaminide alpha-2,6-sialyltransferase 4)
- LOC102156298 (CMP-N-acetylneuraminate-beta-galactosamide-alpha-2,3-sialyltransferase 2-like)
- ST8SIA5 (ST8 alpha-N-acetyl-neuraminide alpha-2,8-sialyltransferase 5)
- ST3GAL1 (ST3 beta-galactoside alpha-2,3-sialyltransferase 1)
- ST6GALNAC1 (ST6 N-acetylgalactosaminide alpha-2,6-sialyltransferase 1)
- ST8SIA6 (ST8 alpha-N-acetyl-neuraminide alpha-2,8-sialyltransferase 6)
- ST6GAL1 (ST6 beta-galactoside alpha-2,6-sialyltransferase 1)
- ST3GAL4 (ST3 beta-galactoside alpha-2,3-sialyltransferase 4)
